# Pearson syndrome

Organism: Homo sapiens
Source: Rat Genome Database disease ontology annotations
Evidence codes: IAGP association of genotype and phenotype

A mitochondrial metabolism disease that is characterized by sideroblastic anemia and exocrine pancreas dysfunction.

Genes annotated directly (1):
- ACADVL (acyl-CoA dehydrogenase very long chain): IAGP from ClinVar PMID:11349232; IAGP from ClinVar PMID:14517516; IAGP from ClinVar PMID:25741868

Identifier: DOID:0060067
Synonyms: Pearson marrow-pancreas syndrome; sideroblastic anemia with marrow cell vacuolization and exocrine pancreatic dysfunction
Parent terms: is a syndrome; is a mitochondrial metabolism disease
